GO term: DASH complex
Species: Candida dubliniensis CD36
Database: Gene Ontology annotations
Description: A large protein complex, containing around 8-10 subunits in yeast, including Duo1p, Dam1p, Dad1p and Ask1p. The complex forms part of the outer kinetochore, associates with microtubules when the kinetochore attaches to the spindle, and plays a role in spindle attachment, chromosome segregation and spindle stability.
Identifier: GO:0042729
Synonyms: condensed nuclear chromosome kinetochore-associated DASH complex; Dam1 complex; DDD complex; Duo1p-Dam1p-Dad1p complex
Parent terms: is a nuclear protein-containing complex; part of outer kinetochore
Aspect: cellular component
Evidence codes: IEA electronic annotation

Genes annotated directly (3):
- ASK1 (Ask1p): part of, IEA
- DUO1 (Duo1p): part of, IEA
- SPC34 (Spc34p): part of, IEA
